D-Lysine hydrochloride
Homo sapiens, DSigDB

Evidence: text mining of abstracts

Genes named with it (1):
- FN1 (fibronectin 1): PMID 21426866, 19827104, 21645356, 21219035, 22901964, 23447442
